Organism: Gallus gallus
Source: Gene Ontology annotations
Aspect: molecular function
Evidence codes: IEA electronic annotation

Genes annotated directly (1):
- EPM2A (epilepsy, progressive myoclonus type 2A, Lafora disease (laforin)): enables, IEA

Further genes annotated to more specific terms (10):
- PFKFB3 (6-phosphofructo-2-kinase/fructose-2,6-biphosphatase 3)
- G6PC (glucose-6-phosphatase catalytic subunit)
- FBP2 (fructose-bisphosphatase 2)
- G6PC2 (glucose-6-phosphatase catalytic subunit 2)
- G6PC3 (glucose-6-phosphatase catalytic subunit 3)
- TIGAR
- FBP1 (fructose-bisphosphatase 1)
- Q91348
- PFKFB1 (6-phosphofructo-2-kinase/fructose-2,6-biphosphatase 1)
- PFKFB2 (6-phosphofructo-2-kinase/fructose-2,6-biphosphatase 2)

GO term: carbohydrate phosphatase activity
Catalysis of the reaction: carbohydrate phosphate + H2O = carbohydrate + phosphate.
Identifier: GO:0019203
Parent terms: is a phosphatase activity
Child terms with annotated genes: sugar-phosphatase activity (10)
